Organism: Homo sapiens
Source: miEAA, NPInter mature

microRNAs (1):
hsa-miR-106a-3p

microRNA set: AC020907.6
